Organism: Mus musculus (genes given as human orthologs)
Source: Harmonizome dataset MPO Gene-Phenotype Associations
Set type: phenotype
Association: gene-phenotype associations from phenotyping studies of knockout mice
Measurement: association by various assays depending on phenotype

Genes (12):
AKAP12 CDKN1B CYP19A1 EAF2 FGFR2 LHCGR MSMB PRLR PTEN SCRIB TMPRSS11A WDR77

Gene list: enlarged prostate gland
increased size of the gland in males that secretes part of the seminiferous fluid (Mammalian Phenotype Ontology, MP_0004958)
Link: http://www.informatics.jax.org/searches/Phat.cgi?id=MP:0004958
